recombinational repair (GO:0000725)
Drosophila melanogaster, FlyEnrichr library GO Biological Process 2018

Set type: genes annotated to a Gene Ontology biological process

Genes (29):
mre11 spag4 Su(var)2-10 mei-9 Blm Sem1 Gen koi Nup160 Nup107 nbs Hus1-like Caf1-180 RecQ5 dgrn Rad60 Nse1 Fancm CG14803 okr RPA1 RecQ4 RPA3 PolZ1 Brca2
mus201 PolH qjt Top3alpha
